Organism: Mus musculus
Source: miEAA, miRTarBase mature

microRNAs (3):
mmu-miR-138-5p, mmu-miR-22-3p, mmu-miR-34a-5p

microRNA set: SIRT1
